Organism: Homo sapiens
Source: singleCellBase
Tissue: Adipose

Markers, PMID 32066997 (1):
- IL7R (interleukin 7 receptor)

Markers, PMID 32066997 (2):
CCL5, IL32

Markers, PMID 32991841 (2):
CCL7, SELL

Cell type: T cells, Adipose
Subtypes: Naive T cells; Activated T cells
Papers: Single-cell analysis of Human adipose tissue identifies depot and disease specific cell types | Translocation of Viable Gut Microbiota to Mesenteric Adipose Drives Formation of Creeping Fat in Humans
